histone ubiquitination variant
Caenorhabditis elegans, WormBase phenotype annotations

The pattern or state of ubiquitin modifications of histones varies from that of controls.

Identifier: WBPhenotype:0002465
Parent terms: is a protein ubiquitination variant

Genes whose perturbation gives this phenotype (1):
- spat-3 (E3 ubiquitin-protein ligase RING2 homolog spat-3): (allele) WBPaper00053651
